phosphodiesterase decapping endonuclease activity
Rattus norvegicus, Gene Ontology annotations

Catalysis of the removal of the cap from an unmethylated 5'-end capped RNA resulting in the release of the entire cap structure (GpppN) and a 5' monophosphorylated RNA.

Identifier: GO:1990174
Parent terms: is a RNA endonuclease activity producing 5'-phosphomonoesters, hydrolytic mechanism
Aspect: molecular function
Evidence codes: IBA biological aspect of ancestor; IEA electronic annotation; ISO sequence orthology

Genes annotated directly (3):
- Nudt12 (nudix hydrolase 12): enables, IEA; ISO
- Nudt16 (nudix hydrolase 16): enables, IBA; ISO
- Nudt16l2 (nudix hydrolase 16 like 2): enables, IBA

Shown not to apply (1):
- Nudt16l1 (nudix hydrolase 16 like 1): enables, IBA
